# regulation of synapse assembly

Organism: Homo sapiens
Source: miEAA, miRPathDB GO Biological process mature

microRNAs (3):
- hsa-miR-451a
- hsa-miR-8089
- hsa-miR-572
